ACVR1C (activin A receptor type 1C)
Homo sapiens, KEA3, GTEx.coexp library

Content: genes co-expressed with the kinase across GTEx samples

Co-expressed genes (300):
ELOVL5, ITSN1, LINC02623, EGFLAM, PLIN4, ABCD2, NMT2, PTCHD3, ARHGEF7-AS2, DIPK2B, TLCD2, ABLIM3, TSPAN3, NOTCH4, STAT5A, MDFIC, DLC1, NXNL1, CPM, CD36, GLUL, FRMD4A, LINC01697, UVRAG, SESTD1,
APOL6, GPR146, RMDN3, TK2, SERPINF1, BOK, LINC02504, CYYR1, BCAP31, NMB, NR1H3, HCAR1, CD248, PEMT, ADIPOQ-AS1, FASN, ECHDC3, IVNS1ABP, PPARG, CEBPA, PHLDA3, CAT, NWD2, CAMK1, GALNT15,
C19orf12, AIFM2, LYVE1, ADAMTS12, PROKR1, AQP7, CDC42EP4, SLC35G2, ARHGEF15, GPR34, THRSP, TSKU, XAGE3, FAH, AKR1C2, ACACB, TBC1D16, KLB, ACER2, ST6GALNAC6, SLC7A10, PDE3B, ITGB1BP1, PC, SOX17,
SLC19A3, PTPRS, DEFB132, HOXB-AS1, SLC25A1, GABRE, NPY5R, MYO1C, FGF10-AS1, SYNE3, VWF, PRXL2A, MGLL, SLC29A4, APOLD1, PFKFB1, GPATCH11, APOL4, CERT1, PIK3CA, USP33, DGAT2, SSB, GPR180, TRARG1,
PRICKLE2-AS1, ORMDL3, EBF3, HACD2, MTHFD1, IRX6, ANGPT4, SLC15A5, PLXNA4, CD300LG, AGPAT2, IRS2, MEOX1, GNAI1, CDKN2C, HADH, CSAD, KCNIP2, MAN1A1, NPR1, ACSS3, G0S2, PLAAT3, DOCK11, AFAP1L1,
MTARC1, TMEM132C, TNN, LINC02202, RAMP2-AS1, RASGRF2, CNTFR, SIK2, PTEN, PKD1L2, EDNRB, CCDC85A, GYG2, LINC01537, SLC7A6, GHR, MGST1, PPP1R1A, HEBP2, SCRN2, GPD1, ZNF117, VTI1B, FGF12-AS2, ROCK2,
S1PR1, RRAGC, WNT11, CACHD1, RNF125, TSPAN15, TRHDE-AS1, TNMD, COL4A1, HNMT, TXLNG, MMRN2, FAM199X, IGF1, ZBED3, PFKFB3, SRPX, CIDEA, SEMA3G, VKORC1L1, SLC25A16, MAP1LC3C, F13A1, INHBB, ADCY3,
EBF1, RETSAT, ANGPTL4, ADIPOQ, PDP2, MOCS1, ABHD15, SLC66A1LP, BTNL9, ADGRL4, TMEM135, PRDX6, PDE2A, ESYT1, POLN, GFRAL, SPAAR, SCD, TMEM37, PEX19, LHX6, MRAP, SRPX2, LGALS12, POLR2E,
GGCT, AVPR2, CFD, MYMX, ELMOD3, LEP, PHLDB1, ADAMTS5, TIMP4, ANGPTL2, MT-ND2, CIDEC, VEGFB, LINC01484, LRRC8C, FZD4, LINC02082, GPAM, TLN2, PNPLA2, MESP1, PRKAR2B, FOLR2, BTD, TACR1,
ADH1B, ALDH2, AGTR1, MMD, AOC3, PTPRM, PECR, FGF10, LINC02237, LIPE, CTIF, ARHGAP20, PEX11A, ECHDC1, ACOT4, ADRA2A, BNIP3L, RBP7, GRK3, LIPE-AS1, ZBED3-AS1, LVRN, CD209, MCTP1, LINC02240,
C14orf180, FAM124B, RPLP2, ERV3-1, FABP4, GPR153, ITIH5, HID1-AS1, HSD11B1-AS1, PTGER3, BTBD6, RDH5, RAB2A, FFAR4, PMM1, PLIN1, DTX1, MEST, LINC01140, ACSL1, EIF4EBP2, FAM89A, GYG2P1, RAMP2, ALDH1L1,
MOGAT1, ROBO4, ACO1, FAM241A, ASPH, ZNF366, CLSTN2, CLSTN2-AS1, PRRT4, ALDH1L1-AS2, GPBAR1, DUSP6, SAR1A, NRIP1, ADAMTS15, PALMD, LINC01239, SASH1, CLCA4-AS1, BMP6, MDFI, LPL, MCCC1, PJA1, MYCBP2
